# 7SK snRNA binding

Organism: Caenorhabditis elegans
Source: Gene Ontology annotations
Aspect: molecular function
Evidence codes: IBA biological aspect of ancestor

Binding to a 7SK small nuclear RNA (7SK snRNA).

Genes annotated directly (1):
- Y39E4B.6 (IK cytokine;Smad nuclear-interacting protein 1): enables, IBA

Identifier: GO:0097322
Synonyms: 7SK small nuclear RNA binding
Parent terms: is a snRNA binding
